# auditory receptor cell development

Organism: Gallus gallus
Source: Gene Ontology annotations
Aspect: biological process
Evidence codes: IEA electronic annotation

The process whose specific outcome is the progression of an auditory receptor cell over time, from its formation to the mature structure. Cell development does not include the steps involved in committing a cell to a specific fate.

Genes annotated directly (2):
- KCNQ1 (potassium voltage-gated channel subfamily Q member 1): involved in, IEA
- PAFAH1B1 (platelet activating factor acetylhydrolase 1b regulatory subunit 1): involved in, IEA

Further genes annotated to more specific terms (4):
CLRN2, MYO3B, WHRN, PDZD7

Identifier: GO:0060117
Synonyms: auditory hair cell development
Parent terms: is a inner ear receptor cell development; part of inner ear auditory receptor cell differentiation
Child terms with annotated genes: auditory receptor cell morphogenesis (4)
